methylcrotonoyl-CoA carboxylase complex
Pseudomonas aeruginosa PAO1, Gene Ontology annotations

A protein complex capable of methylcrotonoyl-CoA carboxylase activity. In mammals, it is a mitochondrial complex comprising a dodecamer of 6 alpha and 6 beta subunits: MCCC-alpha has a covalently bound biotin essential for the ATP-dependent carboxylation; MCCC-beta possesses carboxyltransferase activity which presumably is essential for binding to 3-methylcrotonyl-CoA.

Identifier: GO:1905202
Parent terms: is a catalytic complex
Aspect: cellular component
Evidence codes: IBA biological aspect of ancestor; IDA direct assay

Genes annotated directly (2):
- liuB (methylcrotonyl-CoA carboxylase subunit beta): part of, IDA PMID:22158123; IBA
- liuD (methylcrotonyl-CoA carboxylase subunit alpha): part of, IDA PMID:22158123
